Organism: Homo sapiens
Source: miEAA, GO Annotations indirect mature

microRNAs (42):
hsa-let-7b-5p hsa-miR-10b-3p hsa-miR-125b-5p hsa-miR-130a-3p hsa-miR-130b-3p hsa-miR-132-3p hsa-miR-138-5p hsa-miR-145-5p hsa-miR-1468-3p hsa-miR-146a-5p hsa-miR-148a-3p hsa-miR-148b-3p hsa-miR-152-3p hsa-miR-1825 hsa-miR-193b-3p hsa-miR-197-3p hsa-miR-199a-5p hsa-miR-19a-3p hsa-miR-19b-3p hsa-miR-212-3p hsa-miR-218-5p hsa-miR-22-3p hsa-miR-24-3p hsa-miR-27b-3p hsa-miR-29a-3p
hsa-miR-29b-3p hsa-miR-29c-3p hsa-miR-301a-3p hsa-miR-301b-3p hsa-miR-3666 hsa-miR-4295 hsa-miR-454-3p hsa-miR-4676-5p hsa-miR-548aj-5p hsa-miR-548aw hsa-miR-548e-5p hsa-miR-548f-5p hsa-miR-548g-5p hsa-miR-548x-5p hsa-miR-575 hsa-miR-6835-3p hsa-miR-98-5p

microRNA set: cell cycle G1/S phase transition (GO:0044843)
